Relations of Homo sapiens ARRDC3 in curated interaction databases, through Pathway Commons

ARRDC3 interacts with ADRB2 (IntAct/BioGRID) [PMID 20559325, 21982743, 23208550, 23236378, 25220262, 27226565]; ADRB3 (BioGRID) [PMID 21982743]; ARRB1 (BioGRID) [PMID 23236378]; ARRB2 (BioGRID) [PMID 23208550, 23236378]; ATP5MK (BioGRID) [PMID 29416926]; AXL (BioGRID) [PMID 29416926]; BAG3 (IntAct/BioGRID) [PMID 25416956, 32296183]; BCL6 (IntAct/BioGRID) [PMID 32296183]; BMPR1A (IntAct/BioGRID) [PMID 28514442, 33961781]; CCDC50 (IntAct/BioGRID) [PMID 32296183]; CD320 (IntAct/BioGRID) [PMID 28514442, 33961781]; CDA (IntAct/BioGRID) [PMID 32296183]; CSNK1G3 (IntAct/BioGRID) [PMID 28514442, 33961781]; CUEDC1 (IntAct/BioGRID) [PMID 28514442, 33961781]; DCUN1D1 (IntAct/BioGRID) [PMID 25416956, 32296183]; EFEMP2 (IntAct/BioGRID) [PMID 32296183]; EPHA2 (BioGRID) [PMID 29416926]; EPN2 (IntAct/BioGRID) [PMID 32296183]; F2R (BioGRID) [PMID 26490116, 32634127]; FAM90A1 (IntAct/BioGRID) [PMID 32296183]; FGFR3 (IntAct/BioGRID) [PMID 28514442, 33961781]; HECW2 (IntAct/BioGRID) [PMID 28514442, 33961781]; HGS (IntAct/BioGRID) [PMID 23208550]; HPGDS (IntAct/BioGRID) [PMID 25416956, 32296183]; IKBIP (IntAct/BioGRID) [PMID 28514442].
ARRDC3 interacts with ITCH (IntAct/BioGRID) [PMID 23236378, 28514442, 29416926, 33961781]; ITGB4 (IntAct/BioGRID) [PMID 20603614]; KPNB1 (BioGRID) [PMID 29416926]; MAGI2 (IntAct/BioGRID) [PMID 23236378]; MAP1B (BioGRID) [PMID 29416926]; MORF4L1 (IntAct/BioGRID) [PMID 25416956]; NEDD4 (IntAct/BioGRID) [PMID 20559325, 23208550, 23236378, 24379409, 28514442, 29416926 and 1 more]; NEDD4L (IntAct/BioGRID) [PMID 23236378, 28514442, 29416926, 32296183, 33961781]; OPTN (IntAct/BioGRID) [PMID 32296183]; OTUB2 (IntAct/BioGRID) [PMID 25416956, 32296183]; PDCD6IP (BioGRID) [PMID 21191027]; PHF1 (IntAct/BioGRID) [PMID 32296183]; PLD3 (BioGRID) [PMID 29416926]; PRKAA2 (IntAct/BioGRID) [PMID 32296183]; PTPRS (IntAct/BioGRID) [PMID 28514442, 33961781]; RABGEF1 (IntAct/BioGRID) [PMID 32296183]; RACK1 (IntAct/BioGRID) [PMID 32296183]; RAD18 (IntAct/BioGRID) [PMID 32296183]; RNF149 (IntAct/BioGRID) [PMID 28514442, 33961781]; RPS27A (BioGRID) [PMID 32296183]; SLC16A1 (BioGRID) [PMID 29416926]; SMARCD1 (IntAct/BioGRID) [PMID 32296183]; STAM (BioGRID) [PMID 27226565]; STAM2 (IntAct/BioGRID) [PMID 25416956, 32296183]; STXBP4 (IntAct/BioGRID) [PMID 28514442, 33961781].
ARRDC3 interacts with TMEM200A (BioGRID) [PMID 29416926]; TNFAIP3 (IntAct/BioGRID) [PMID 25416956, 32296183]; TNFRSF10B (IntAct/BioGRID) [PMID 28514442, 33961781]; TNFRSF1A (BioGRID) [PMID 29416926]; TOLLIP (IntAct/BioGRID) [PMID 32296183]; TRAF7 (BioGRID) [PMID 29416926]; TRIM42 (IntAct/BioGRID) [PMID 25416956]; TWIST1 (IntAct) [PMID 19534813]; UBA52 (IntAct/BioGRID) [PMID 32296183]; UBAC1 (IntAct/BioGRID) [PMID 32296183]; UBASH3A (IntAct/BioGRID) [PMID 32296183]; UBB (BioGRID) [PMID 32296183]; UBC (BioGRID) [PMID 32296183]; UBE2D1 (IntAct/BioGRID) [PMID 32296183]; UBE2D2 (IntAct/BioGRID) [PMID 32296183]; UBE2E2 (IntAct/BioGRID) [PMID 25416956, 32296183]; UBE2E3 (IntAct/BioGRID) [PMID 32296183]; UBE2O (BioGRID) [PMID 29416926]; UBQLN2 (IntAct/BioGRID) [PMID 32296183]; USP9X (BioGRID) [PMID 29416926]; WWOX (IntAct/BioGRID) [PMID 28514442, 32296183, 33961781]; WWP1 (IntAct/BioGRID) [PMID 21191027, 28514442, 29416926, 32296183, 33961781]; WWP2 (IntAct/BioGRID) [PMID 23236378, 26490116, 29416926, 32296183]; WWTR1 (BioGRID) [PMID 33722977]; YAP1 (BioGRID) [PMID 29364502, 29416926].
ARRDC3 interacts with YWHAQ (BioGRID) [PMID 29416926]; ZNF593 (IntAct/BioGRID) [PMID 28514442]; ZRANB1 (IntAct/BioGRID) [PMID 32296183].